GCNT1
Homo sapiens, miEAA, miRTarBase mature

microRNAs (13):
hsa-miR-132-3p, hsa-miR-6744-3p, hsa-miR-7107-5p, hsa-miR-1236-3p, hsa-miR-1234-3p, hsa-miR-877-3p, hsa-miR-491-3p, hsa-miR-4757-5p, hsa-miR-2682-3p, hsa-miR-6781-3p, hsa-miR-181a-5p, hsa-miR-586, hsa-miR-2355-5p
